Compound: chlorpropamide
Species: Homo sapiens
Database: DSigDB
Evidence: approved drug, PubChem bioassay activity

Targets (8):
- CYP2C19 (cytochrome P450 family 2 subfamily C member 19)
- ABCC8 (ATP binding cassette subfamily C member 8)
- KCNJ11 (potassium inwardly rectifying channel subfamily J member 11)
- CYP2C9 (cytochrome P450 family 2 subfamily C member 9)
- NFKB1 (nuclear factor kappa B subunit 1): Potency 0.4467 uM
- CYP2D6 (cytochrome P450 family 2 subfamily D member 6 (gene/pseudogene))
- CYP3A4 (cytochrome P450 family 3 subfamily A member 4)
- CYP1A2 (cytochrome P450 family 1 subfamily A member 2)
